Kinase: JAK2 (Janus kinase 2)
Organism: Homo sapiens
Source: KEA3, PhosphoSitePlus 2021 library
Content: substrates from PhosphoSitePlus

Substrates (21):
- ARHGEF1 (Rho guanine nucleotide exchange factor 1)
- CCR2 (C-C motif chemokine receptor 2)
- EZH2 (enhancer of zeste 2 polycomb repressive complex 2 subunit)
- GAB2 (GRB2 associated binding protein 2)
- GRB2 (growth factor receptor bound protein 2)
- GTF2I (general transcription factor IIi)
- H3C1 (H3 clustered histone 1)
- JAK2 (Janus kinase 2)
- MAP3K5 (mitogen-activated protein kinase kinase kinase 5)
- MAPK1 (mitogen-activated protein kinase 1)
- MAPK3 (mitogen-activated protein kinase 3)
- PAK1 (p21 (RAC1) activated kinase 1)
- PDK1 (pyruvate dehydrogenase kinase 1)
- PRLR (prolactin receptor)
- PRMT5 (protein arginine methyltransferase 5)
- SOCS3 (suppressor of cytokine signaling 3)
- STAP2 (signal transducing adaptor family member 2)
- STAT1 (signal transducer and activator of transcription 1)
- STAT3 (signal transducer and activator of transcription 3)
- STAT5A (signal transducer and activator of transcription 5A)
- TET2 (tet methylcytosine dioxygenase 2)
